# SB-360737

Organism: Homo sapiens
Source: Probes & Drugs

Targets (14):
- GSK3A (glycogen synthase kinase 3 alpha): biochemical pActivity 6.73
- NQO2 (N-ribosyldihydronicotinamide:quinone dehydrogenase 2): inhibitor; biochemical pActivity 7.43
- PAK4 (p21 (RAC1) activated kinase 4): inhibitor; biochemical pActivity 5.92
- STK4 (serine/threonine kinase 4): inhibitor; biochemical pActivity 5.86
- PIM2 (Pim-2 proto-oncogene, serine/threonine kinase): inhibitor; biochemical pActivity 5.85
- PIK3CD (phosphatidylinositol-4,5-bisphosphate 3-kinase catalytic subunit delta): inhibitor; biochemical pActivity 6.86
- PRKD2 (protein kinase D2): inhibitor; biochemical pActivity 5.83
- STK3 (serine/threonine kinase 3): inhibitor; biochemical pActivity 5.67
- PRKD3 (protein kinase D3): inhibitor; biochemical pActivity 5.84
- PRKAG1 (protein kinase AMP-activated non-catalytic subunit gamma 1): inhibitor; biochemical pActivity 5.85
- AURKA (aurora kinase A): inhibitor; biochemical pActivity 6.04
- FLT3 (fms related receptor tyrosine kinase 3): inhibitor; biochemical pActivity 6.01
- GSK3B (glycogen synthase kinase 3 beta): biochemical pActivity 6.73
- MAPK14 (mitogen-activated protein kinase 14): inhibitor; biochemical pActivity 5.79
